# Breast_Xu05_74genes_upE2

Organism: Homo sapiens
Source: GeneSigDB
Tissue: Breast
Study organism: Human
Platform: Custom cDNA Array
Source paper: PMID 15637295, Table31

TABLE 3. Examples of genes up-regulated by E2 in the presence of pcDNA3 1 Expression also increased by E2 in CON (untransfected) MCF-7 cells.  2 Concordant with published results (see Table 5).

Genes (50):
- TIMP1 (TIMP metallopeptidase inhibitor 1)
- SMARCD2 (SWI/SNF related BAF chromatin remodeling complex subunit D2)
- LIG1 (DNA ligase 1)
- LDHA (lactate dehydrogenase A)
- GALE (UDP-galactose-4-epimerase)
- PAFAH1B3 (platelet activating factor acetylhydrolase 1b catalytic subunit 3)
- KRT15 (keratin 15)
- SMARCB1 (SWI/SNF related BAF chromatin remodeling complex subunit B1)
- CELSR2 (cadherin EGF LAG seven-pass G-type receptor 2)
- KRT13 (keratin 13)
- IL1RN (interleukin 1 receptor antagonist)
- UGT2B4 (UDP glucuronosyltransferase family 2 member B4)
- ARL3 (ARF like GTPase 3)
- CAPN6 (calpain 6)
- SLC7A5 (solute carrier family 7 member 5)
- HCK (HCK proto-oncogene, Src family tyrosine kinase)
- ALDOC (aldolase, fructose-bisphosphate C)
- FDFT1 (farnesyl-diphosphate farnesyltransferase 1)
- MT1F (metallothionein 1F)
- MCM2 (minichromosome maintenance complex component 2)
- AHCY (adenosylhomocysteinase)
- NAB2 (NGFI-A binding protein 2)
- ADAM11 (ADAM metallopeptidase domain 11)
- UGT2B15 (UDP glucuronosyltransferase family 2 member B15)
- ZFP36L1 (ZFP36 like 1 zinc finger CCCH-type)
- OLFM1 (olfactomedin 1)
- SMS (spermine synthase)
- EMP2 (epithelial membrane protein 2)
- ARPC1B (actin related protein 2/3 complex subunit 1B)
- GSN (gelsolin)
- CRAT (carnitine O-acetyltransferase)
- KRT17 (keratin 17)
- HMOX1 (heme oxygenase 1)
- KHK (ketohexokinase)
- KRT19 (keratin 19)
- TFF3 (trefoil factor 3)
- ROR1 (ROR family WNT receptor 1)
- KRT8 (keratin 8)
- KMT2A (lysine methyltransferase 2A)
- MT1E (metallothionein 1E)
- COX5A (cytochrome c oxidase subunit 5A)
- ACOX2 (acyl-CoA oxidase 2)
- RAB31 (RAB31, member RAS oncogene family)
- PIM1 (Pim-1 proto-oncogene, serine/threonine kinase)
- NTRK1 (neurotrophic receptor tyrosine kinase 1)
- PPP1CA (protein phosphatase 1 catalytic subunit alpha)
- GCLM (glutamate-cysteine ligase modifier subunit)
- ANOS1 (anosmin 1)
- BET1 (Bet1 golgi vesicular membrane trafficking protein)
- NPY1R (neuropeptide Y receptor Y1)
